Gene set: single kidney
Species: Mus musculus (genes given as human orthologs)
Database: Harmonizome dataset MPO Gene-Phenotype Associations
Link: http://www.informatics.jax.org/searches/Phat.cgi?id=MP:0003604
Set type: phenotype
Association: gene-phenotype associations from phenotyping studies of knockout mice
Measurement: association by various assays depending on phenotype

Genes (34):
- GLI3 (GLI family zinc finger 3)
- FRAS1 (Fraser extracellular matrix complex subunit 1)
- TYR (tyrosinase)
- PAX2 (paired box 2)
- KIF26B (kinesin family member 26B)
- CTNNBIP1 (catenin beta interacting protein 1)
- BMP4 (bone morphogenetic protein 4)
- RSPO2 (R-spondin 2)
- LIN7C (lin-7 cell polarity scaffold C)
- ACVR2B (activin A receptor type 2B)
- FREM1 (FRAS1 related extracellular matrix 1)
- SALL4 (spalt like transcription factor 4)
- EYA1 (EYA transcriptional coactivator and phosphatase 1)
- DLG1 (discs large MAGUK scaffold protein 1)
- RERE (arginine-glutamic acid dipeptide repeats)
- BAG6 (BAG cochaperone 6)
- HOXC10 (homeobox C10)
- GREM1 (gremlin 1, DAN family BMP antagonist)
- NPNT (nephronectin)
- FMN1 (formin 1)
- ITGA8 (integrin subunit alpha 8)
- GDF11 (growth differentiation factor 11)
- LRP4 (LDL receptor related protein 4)
- DACT1 (dishevelled binding antagonist of beta catenin 1)
- TBX6 (T-box transcription factor 6)
- RET (ret proto-oncogene)
- GRIP1 (glutamate receptor interacting protein 1)
- ILK (integrin linked kinase)
- GDNF (glial cell derived neurotrophic factor)
- LAMC1 (laminin subunit gamma 1)
- SALL1 (spalt like transcription factor 1)
- PDS5A (PDS5 cohesin associated factor A)
- AMER1 (APC membrane recruitment protein 1)
- PBX1 (PBX homeobox 1)
